GO0004083 bisphosphoglycerate 2 phosphatase activity
Homo sapiens, miEAA, miRWalk GO mature

microRNAs (19):
hsa-miR-122-5p hsa-miR-128-3p hsa-miR-148b-3p hsa-miR-17-5p hsa-miR-181a-5p hsa-miR-181d-5p hsa-miR-186-5p hsa-miR-193b-3p hsa-miR-196a-5p hsa-miR-324-5p hsa-miR-331-3p hsa-miR-340-3p hsa-miR-423-5p hsa-miR-484 hsa-miR-589-5p hsa-miR-615-3p hsa-miR-92b-3p hsa-miR-93-5p hsa-miR-96-5p
